Organism: Homo sapiens
Source: Rat Genome Database Pathway Ontology annotations
Evidence codes: EXP inferred from experiment

Genes annotated directly: EXP from SMPDB (6):
- PTGDR (prostaglandin D2 receptor)
- GNG12 (G protein subunit gamma 12)
- GNAS (GNAS complex locus)
- GNB1 (G protein subunit beta 1)
- PRKACB (protein kinase cAMP-activated catalytic subunit beta)
- ADCY2 (adenylate cyclase 2)

Pathway: prostaglandin D2 signaling pathway
Prostaglandin D2 signaling exerts important functions in the central nervous system (CNS) that among others, include the regulation of sleep and the perception of pain. The two D2 receptors are G-protein coupled receptors (GPCR).
Identifier: PW:0001530
Parent terms: is a prostaglandin signaling pathway
